Disease: Brisk reflexes
Species: Homo sapiens
Database: DisGeNET, all sources
UMLS: C2673700
Class: Finding

Score 0.1 to 0.3 (31):
ADSL, ABCD1, ATRX, CAPN1, GCH1, GLE1, HARS1, MECP2, MT-TL1, MT-TL2, MT-TN, MT-TS1, ALDH18A1, SLC20A2, SPAST, TH, USH2A, COG5, PARK7, CAMTA1, SYNE1, BSCL2, IER3IP1, ANO10, COQ8A,
GBA2, REEP1, C19orf12, PPP1R15B, LYRM7, TANGO2
